Organism: Candidozyma auris
Source: Gene Ontology annotations
Aspect: molecular function
Further genes annotated only to more specific terms: 2472
Evidence codes: IEA electronic annotation

Genes annotated directly: enables, IEA (362):
B9J08_000013, B9J08_000015, B9J08_000075, B9J08_000114, B9J08_000222, B9J08_000238, B9J08_000306, B9J08_000389, B9J08_000460, B9J08_000499, B9J08_000646, B9J08_000650, B9J08_000775, B9J08_000780, B9J08_000792, B9J08_000800, B9J08_000901, B9J08_000954, B9J08_001098, B9J08_001139, B9J08_001207, B9J08_001224, B9J08_001277, B9J08_001301, B9J08_001355,
B9J08_001374, B9J08_001383, B9J08_001422, B9J08_001576, B9J08_001605, B9J08_001635, B9J08_001668, B9J08_001684, B9J08_001695, B9J08_001850, B9J08_001873, B9J08_001876, B9J08_001883, B9J08_001884, B9J08_001912, B9J08_001921, B9J08_001965, B9J08_002039, B9J08_002043, B9J08_002051, B9J08_002106, B9J08_002107, B9J08_002114, B9J08_002117, B9J08_002231,
B9J08_002453, B9J08_002569, B9J08_002629, B9J08_002677, B9J08_002683, B9J08_002752, B9J08_002780, B9J08_002870, B9J08_002878, B9J08_002888, B9J08_002889, B9J08_002890, B9J08_002914, B9J08_002919, B9J08_002986, B9J08_003083, B9J08_003371, B9J08_003374, B9J08_003397, B9J08_003489, B9J08_003552, B9J08_003553, B9J08_003615, B9J08_003632, B9J08_003713,
B9J08_003722, B9J08_003767, B9J08_003801, B9J08_003864, B9J08_003895, B9J08_003965, B9J08_003979, B9J08_004015, B9J08_004095, B9J08_004205, B9J08_004253, B9J08_004259, B9J08_004298, B9J08_004375, B9J08_004408, B9J08_004561, B9J08_004814, B9J08_004916, B9J08_004930, B9J08_004949, B9J08_004967, B9J08_005065, B9J08_005082, B9J08_005123, B9J08_005128,
B9J08_005201, B9J08_005207, B9J08_005256, B9J08_005291, B9J08_005300, B9J08_005307, B9J08_005314, B9J08_005319, B9J08_005397, CJI97_000020, CJI97_000022, CJI97_000060, CJI97_000064, CJI97_000080, CJI97_000108, CJI97_000113, CJI97_000119, CJI97_000176, CJI97_000224, CJI97_000231, CJI97_000239, CJI97_000243, CJI97_000249, CJI97_000274, CJI97_000306,
CJI97_000345, CJI97_000365, CJI97_000384, CJI97_000389, CJI97_000392, CJI97_000460, CJI97_000491, CJI97_000500, CJI97_000517, CJI97_000579, CJI97_000590, CJI97_000615, CJI97_000624, CJI97_000648, CJI97_000652, CJI97_000658, CJI97_000695, CJI97_000720, CJI97_000732, CJI97_000743, CJI97_000765, CJI97_000767, CJI97_000776, CJI97_000781, CJI97_000793,
CJI97_000881, CJI97_000913, CJI97_000919, CJI97_000936, CJI97_000966, CJI97_000973, CJI97_000977, CJI97_001009, CJI97_001020, CJI97_001033, CJI97_001038, CJI97_001097, CJI97_001120, CJI97_001129, CJI97_001139, CJI97_001174, CJI97_001182, CJI97_001186, CJI97_001230, CJI97_001301, CJI97_001309, CJI97_001329, CJI97_001334, CJI97_001351, CJI97_001382,
CJI97_001401, CJI97_001508, CJI97_001552, CJI97_001594, CJI97_001597, CJI97_001599, CJI97_001617, CJI97_001656, CJI97_001662, CJI97_001665, CJI97_001688, CJI97_001704, CJI97_001708, CJI97_001719, CJI97_001730, CJI97_001734, CJI97_001769, CJI97_001774, CJI97_001800, CJI97_001807, CJI97_001883, CJI97_001934, CJI97_001952, CJI97_001957, CJI97_001964,
CJI97_001997, CJI97_002001, CJI97_002013, CJI97_002021, CJI97_002064, CJI97_002113, CJI97_002150, CJI97_002152, CJI97_002160, CJI97_002172, CJI97_002173, CJI97_002178, CJI97_002196, CJI97_002230, CJI97_002233, CJI97_002234, CJI97_002242, CJI97_002269, CJI97_002298, CJI97_002305, CJI97_002313, CJI97_002330, CJI97_002346, CJI97_002357, CJI97_002359,
CJI97_002375, CJI97_002522, CJI97_002534, CJI97_002536, CJI97_002544, CJI97_002545, CJI97_002548, CJI97_002573, CJI97_002582, CJI97_002606, CJI97_002610, CJI97_002613, CJI97_002631, CJI97_002650, CJI97_002654, CJI97_002682, CJI97_002700, CJI97_002730, CJI97_002735, CJI97_002744, CJI97_002796, CJI97_002806, CJI97_002816, CJI97_002818, CJI97_002835,
CJI97_002836, CJI97_002919, CJI97_002920, CJI97_002927, CJI97_002935, CJI97_002946, CJI97_002961, CJI97_002978, CJI97_002988, CJI97_003057, CJI97_003061, CJI97_003155, CJI97_003176, CJI97_003192, CJI97_003275, CJI97_003294, CJI97_003300, CJI97_003326, CJI97_003327, CJI97_003340, CJI97_003346, CJI97_003384, CJI97_003424, CJI97_003440, CJI97_003449,
CJI97_003472, CJI97_003526, CJI97_003540, CJI97_003563, CJI97_003578, CJI97_003587, CJI97_003590, CJI97_003604, CJI97_003625, CJI97_003626, CJI97_003682, CJI97_003688, CJI97_003705, CJI97_003716, CJI97_003787, CJI97_003796, CJI97_003804, CJI97_003863, CJI97_003871, CJI97_003873, CJI97_003925, CJI97_003946, CJI97_003954, CJI97_003965, CJI97_003978,
CJI97_003979, CJI97_004025, CJI97_004044, CJI97_004057, CJI97_004071, CJI97_004150, CJI97_004163, CJI97_004183, CJI97_004280, CJI97_004316, CJI97_004330, CJI97_004435, CJI97_004469, CJI97_004471, CJI97_004624, CJI97_004650, CJI97_004676, CJI97_004678, CJI97_004711, CJI97_004749, CJI97_004891, CJI97_004912, CJI97_004951, CJI97_004952, CJI97_004974,
CJI97_004989, CJI97_004993, CJI97_005000, CJI97_005014, CJI97_005015, CJI97_005033, CJI97_005050, CJI97_005090, CJI97_005123, CJI97_005149, CJI97_005207, CJI97_005212, CJI97_005215, CJI97_005219, CJI97_005284, CJI97_005290, CJI97_005293, CJI97_005307, CJI97_005310, CJI97_005321, CJI97_005327, CJI97_005338, CJI97_005344, CJI97_005358, CJI97_005375,
CJI97_005391, CJI97_005397, CJI97_005398, CJI97_005403, CJI97_005422, CJI97_005497, CJI97_005536, CJI97_005552, CJI97_005600, CJI97_005634, CJI97_005638, CJI97_005716

GO term: catalytic activity
Catalysis of a biochemical reaction at physiological temperatures. In biologically catalyzed reactions, the reactants are known as substrates, and the catalysts are naturally occurring macromolecular substances known as enzymes. Enzymes possess specific binding sites for substrates, and are usually composed wholly or largely of protein, but RNA that has catalytic activity (ribozyme) is often also regarded as enzymatic.
Identifier: GO:0003824
Synonyms: enzyme activity
Parent terms: is a molecular_function
Child terms with annotated genes: cyclase activity (1); oxidoreductase activity (536); transferase activity (878); hydrolase activity (915); lyase activity (82); isomerase activity (168); ligase activity (149); demethylase activity (1); catalytic activity, acting on a protein (542); catalytic activity, acting on a nucleic acid (379); deacylase activity (27); non-ribosomal peptide synthetase activity (1)
